mating-type locus imprinting
Schizosaccharomyces pombe, Gene Ontology annotations

A genomic imprinting process in which a stable single-strand DNA lesion triggers programmed gene conversion at the mating-type locus, thereby restricting mating-type interconversion to one of the two sister chromatids during DNA replication.

Identifier: GO:0071515
Synonyms: genetic imprinting at mating-type locus; genomic imprinting at mating-type locus; mating type determination, imprinting
Parent terms: is a reproductive process in single-celled organism; part of mating type switching
Child terms with annotated genes: site-specific DNA replication termination at RTS1 barrier (1)
Aspect: biological process
Evidence codes: IEA electronic annotation; IGI genetic interaction; IMP mutant phenotype

Genes annotated directly (4):
- cdc23 (MCM-associated protein Mcm10): involved in, IMP PMID:30759238
- lsd1 (histone demethylase SWIRM1): involved in, IMP PMID:23260662; IEA
- lsd2 (histone demethylase SWIRM2): involved in, IGI with lsd1 PMID:23260662; IEA
- swi3 (replication fork protection complex subunit Swi3): involved in, IMP PMID:15059961

Shown not to apply (1):
- pol4 (DNA polymerase X family): involved in, IMP PMID:16120966

Further genes annotated to more specific terms (1):
- rtf1 (RNA polymerase I termination factor Rtf1)
